microRNA set: GO0005578 proteinaceous extracellular matrix
Species: Rattus norvegicus
Database: miEAA, miRWalk GO mature

microRNAs (11):
rno-miR-124-3p rno-miR-125a-5p rno-miR-132-3p rno-miR-133a-3p rno-miR-133b-3p rno-miR-290 rno-miR-292-5p rno-miR-29b-3p rno-miR-30c-5p rno-miR-338-3p rno-miR-664-3p
